Gene set: 16467094-Table2
Species: Homo sapiens
Database: Harmonizome dataset GeneSigDB Published Gene Signatures
Study: PMID:16467094
Link: http://genesigdb.org/genesigdb/signaturedetail.jsp?signatureId=16467094-Table2
Set type: PubMedID
Association: gene-PubMedID associations by PubMedID of publication reporting gene signature
Measurement: association by data aggregation

Genes (17):
- AKR1B10 (aldo-keto reductase family 1 member B10)
- AQP3 (aquaporin 3 (Gill blood group))
- CALML4 (calmodulin like 4)
- CHST12 (carbohydrate sulfotransferase 12)
- CHST5 (carbohydrate sulfotransferase 5)
- CKB (creatine kinase B)
- CLGN (calmegin)
- GCHFR (GTP cyclohydrolase I feedback regulator)
- NCOR1 (nuclear receptor corepressor 1)
- PEX14 (peroxisomal biogenesis factor 14)
- PITPNC1 (phosphatidylinositol transfer protein cytoplasmic 1)
- RAB3D (RAB3D, member RAS oncogene family)
- RNF24 (ring finger protein 24)
- SULT1E1 (sulfotransferase family 1E member 1)
- TAF6 (TATA-box binding protein associated factor 6)
- TFCP2L1 (transcription factor CP2 like 1)
- ZNF496 (zinc finger protein 496)
